# positive regulation of protein deacetylation

Organism: Rattus norvegicus
Source: Gene Ontology annotations
Aspect: biological process
Evidence codes: ISS sequence or structural similarity

Any process that increases the rate, frequency, or extent of protein deacetylation, the removal of an acetyl group from a protein amino acid. An acetyl group is CH3CO-, derived from acetic [ethanoic] acid.

Genes annotated directly (1):
- Brms1 (BRMS1, transcriptional repressor and anoikis regulator): involved in, ISS

Identifier: GO:0090312
Synonyms: positive regulation of protein amino acid deacetylation
Parent terms: is a positive regulation of protein modification process; is a regulation of protein deacetylation
Regulates: positively regulates protein deacetylation
